Set: ARHGAP22
Species: Homo sapiens
Database: Enrichr library BioPlex 2017
Set type: proteins that physically interact with the named protein or belong to its complex
Resource: http://bioplex.hms.harvard.edu/

Genes (28):
PPP3CC ATF1 ATF2 PIP4K2B DOCK11 PIP5K1A IBA57 JUN PPP3R1 TFCP2 CSNK1A1 PIP4K2A AGAP3 CSNK1E JUND SRBD1 SIRT6 PDCD2L ERI3 PLCD3 KDM6A ARMC8 PIP4K2C SSBP2 DAXX
RAE1 CREB1 ANK3
